Phenotype: Reduced arm span
Species: Homo sapiens
Database: Human Phenotype Ontology gene annotations
Description: Decreased length of the arm span (length from one end of an individual's arms measured at the fingertips to the other when raised parallel to the ground at shoulder height at a one-hundred eighty degree angle).
Identifier: HP:0012770
Parent terms: is a Abnormal arm span

Genes with this phenotype in their diseases (4):
- MAF (MAF bZIP transcription factor): Aymé-Gripp syndrome (ORPHA:1272, occasional)
- COL9A1 (collagen type IX alpha 1 chain): Multiple epiphyseal dysplasia due to collagen 9 anomaly (ORPHA:166002, frequent)
- COL9A2 (collagen type IX alpha 2 chain): Multiple epiphyseal dysplasia due to collagen 9 anomaly (ORPHA:166002, frequent)
- COL9A3 (collagen type IX alpha 3 chain): Multiple epiphyseal dysplasia due to collagen 9 anomaly (ORPHA:166002, frequent)
